GOBP_DETERMINATION_OF_HEART_LEFT_RIGHT_ASYMMETRY
Homo sapiens, MSigDB 2026.2.Hs, GO biological process

determination of heart left/right asymmetry

Exact source: GO:0061371

Members (46):
CCDC40 CCDC39 MEGF8 MMP21 ASB2 BBS5 MICAL2 FOXH1 RNF207 DNAAF19 SETDB2 BBS7 MESP1 NOTCH2 SOX17 DNAAF1 GATA4 HAND1 DVL2 DLL1 SMO MEF2C DVL1 PKD2 SOX18
IHH FOLR1 ENG STIL TBX2 NOTCH1 TBX20 SRF DAND5 VANGL2 SHH NPHP3 APLNR NDRG4 TGFBR2 FOXN4 BBS4 CER1 ZIC3 MKKS NKX2-5
